positive regulation of interleukin-2 production
Homo sapiens, Harmonizome dataset GO Biological Process Annotations

Any process that activates or increases the frequency, rate, or extent of interleukin-2 production. (Gene Ontology, GO_0032743)

Link: http://amigo.geneontology.org/amigo/term/GO:0032743
Set type: biological process
Association: gene-biological process associations from curated gene annotations
Measurement: association by literature curation

Genes (31):
MALT1, CARD11, VTCN1, CARMIL2, PRKD2, TNFSF4, STAT5B, RIPK2, CD86, TRAF2, ABL2, CCR2, CD276, CD28, CD3E, SASH3, IL1A, IRF4, PRKCQ, GLMN, PDE4D, RUNX1, TRAF6, CD4, IL1B,
CD80, PDE4B, STAT5A, MAP3K7, CD83, ABL1
